# iron-sulfur cluster transfer complex

Organism: Macaca mulatta
Source: Gene Ontology annotations
Aspect: cellular component
Evidence codes: IBA biological aspect of ancestor

A protein complex capable of catalyzing the transfer of an iron-sulfur (Fe-S) cluster from one compound (donor) to another (acceptor), which may be a target protein or another Fe-S assembly complex. In humans, it consists of HSPA9, HSCB, GLRX5, ABCB7 and GFER.

Genes annotated directly (1):
- HSCB (HscB mitochondrial iron-sulfur cluster cochaperone): part of, IBA

Identifier: GO:1990230
Synonyms: Fe-S cluster transfer complex
Parent terms: is a transferase complex
